Relations of Homo sapiens KCNJ1 in curated interaction databases, through Pathway Commons

KCNJ1 interacts with CFTR (BioGRID) [PMID 14604981]; GOLGA3 (HPRD) [PMID 16543716]; NHERF1 (BIND/BioGRID/HPRD) [PMID 14604981]; NHERF2 (BIND/BioGRID/HPRD) [PMID 14604981]; PRKCD (HPRD) [PMID 8621594]; SGK1 (HPRD) [PMID 12684516]; SH3RF1 (BioGRID) [PMID 19710010].